BIOCARTA_ASBCELL_PATHWAY
Rattus norvegicus, MSigDB C2, Enrichment Map gene sets

Note: members projected from human orthologs

Genes (12):
- Il4 (interleukin 4)
- Faslg (Fas ligand)
- Il10 (interleukin 10)
- Cd40 (CD40 molecule)
- Fas (Fas cell surface death receptor)
- Il2 (interleukin 2)
- Cd4 (Cd4 molecule)
- Cd80 (Cd80 molecule)
- RT1-Db1 (RT1 class II, locus Db1)
- Cd28 (Cd28 molecule)
- RT1-Da (RT1 class II, locus Da)
- Cd40lg (CD40 ligand)
